postsynaptic spectrin-associated cytoskeleton organization
Homo sapiens, SynGO expert annotations, shown on human orthologs

Identifier: GO:0099190
Parent terms: under postsynaptic cytoskeleton organization

Genes annotated directly (4):
- TENM1 (teneurin transmembrane protein 1): (Intact tissue, Genetic transformation, RNAi / shRNA, Antibody, Electron Microscopy, Confocal) PMID 22426000
- TENM2 (teneurin transmembrane protein 2): (Intact tissue, Genetic transformation, RNAi / shRNA, Antibody, Electron Microscopy, Confocal) PMID 22426000
- TENM3 (teneurin transmembrane protein 3): (Intact tissue, Genetic transformation, RNAi / shRNA, Antibody, Electron Microscopy, Confocal) PMID 22426000
- TENM4 (teneurin transmembrane protein 4): (Intact tissue, Genetic transformation, RNAi / shRNA, Antibody, Electron Microscopy, Confocal) PMID 22426000
